Organism: Danio rerio
Source: FishEnrichr library Phenotype GeneRIF Predicted zscore
Set type: genes predicted for the term from their co-expression with genes already linked to it

Genes (69):
abcc6a, adgrg6, agr2, and2, aplnra, ccdc80, ccn2a, cdon, cldn5a, col10a1a, col11a2, col2a1a, col9a1b, disp1, egf, entpd5a, fbln1, fgfr3, fosl2, frem1b, fzd7a, fzd7b, fzd8a, gata2b, gli2a,
gli2b, greb1, hes1, hmcn2, hoxb1a, id1, igf2bp1, ihhb, kdm6ba, kif3a, klf6a, lama1, lamb1a, loxl3b, mespbb, mgp, mkxa, mmp11a, net1, nrarpa, ntn1b, plod1a, prdm5, ptgs2a, rasl11b,
sdc2, sema3d, serpine1, serpinh1b, shhb, slit3, smad1, sox7, sparc, spred2b, sulf1, tbx18, tbxta, trpv4, vap, wnt16, wnt3a, wnt5b, yap1

Gene list: visceral muscle development
